Phenotype: resistance to diamide (part 2 of 3)
Species: Schizosaccharomyces pombe
Database: PomBase single-locus phenotype annotations
Description: An increased chemical resistance phenotype observed in the vegetative growth phase of the life cycle in which cells grow in the presence of a higher concentration of diamide (N,N,N',N'-tetramethyldiazene-1,2-dicarboxamide) than normal.
Identifier: FYPO:0002693
Synonyms: resistance to diamide during vegetative growth; resistance to N,N,N',N'-tetramethyldiazene-1,2-dicarboxamide; resistant to diamide
Parent terms: is a increased resistance to chemical during vegetative growth

Genes whose perturbation gives this phenotype, continued:
- mmd1: mmd1delta (deletion, cell growth assay) PMID:37787768
- mmp2: mmp2delta (deletion, cell growth assay) PMID:37787768
- mms19: mms19delta (deletion, cell growth assay) PMID:37787768
- mnr2: mnr2delta (deletion, cell growth assay) PMID:37787768
- mns1: mns1delta (deletion, cell growth assay) PMID:37787768
- moa1: moa1delta (deletion, cell growth assay) PMID:37787768
- moc3: moc3delta (deletion, cell growth assay) PMID:37787768
- mod5: mod5delta (deletion, cell growth assay) PMID:37787768
- mpa1: mpa1delta (deletion, cell viability assay) PMID:34984977
- mpd1 (thioredoxin family protein): mpd1delta (deletion, cell growth assay) PMID:37787768
- mpf1: mpf1delta (deletion, cell growth assay) PMID:37787768
- mpf2 (meiotic pumilio family RNA-binding protein Mpf2): mpf2delta (deletion, cell growth assay) PMID:37787768
- mpr1: mpr1delta (deletion, cell growth assay) PMID:37787768
- mre11: mre11delta (deletion, cell growth assay) PMID:37787768
- mrh5: mrh5delta (deletion, cell growth assay) PMID:37787768
- mrm2: mrm2delta (deletion, cell growth assay) PMID:37787768
- mrpl39: mrpl39delta (deletion, cell growth assay) PMID:34984977
- mrpl44: mrpl44delta (deletion, cell growth assay) PMID:37787768
- mrs2: mrs2delta (deletion, cell growth assay) PMID:37787768
- mrt4: mrt4delta (deletion, cell growth assay) PMID:37787768
- mrx21: mrx21delta (deletion, cell growth assay) PMID:37787768
- msc1: msc1delta (deletion, cell growth assay) PMID:37787768
- msh2: msh2delta (deletion, cell growth assay) PMID:37787768
- mso1: mso1delta (deletion, cell growth assay) PMID:37787768
- msy1: msy1delta (deletion, cell growth assay) PMID:37787768
- mtg1: mtg1delta (deletion, cell growth assay) PMID:37787768
- mtl2 (protein Mtl2): mtl2delta (deletion, cell growth assay) PMID:37787768
- mto1: mto1delta (deletion, cell growth assay) PMID:37787768
- mtx1: mtx1delta (deletion, cell growth assay) PMID:37787768
- mub1: mub1delta (deletion, cell growth assay) PMID:37787768
- mud1: mud1delta (deletion, cell growth assay) PMID:37787768
- mug105: mug105delta (deletion, cell growth assay) PMID:37787768
- mug111: mug111delta (deletion, cell growth assay) PMID:37787768
- mug114: mug114delta (deletion, cell growth assay) PMID:37787768
- mug117: mug117delta (deletion, cell growth assay) PMID:37787768
- mug121: mug121delta (deletion, cell growth assay) PMID:37787768
- mug125: mug125delta (deletion, cell growth assay) PMID:37787768
- mug131: mug131delta (deletion, cell growth assay) PMID:37787768
- mug14 (adducin, involved in actin cytoskeleton organization): mug14delta (deletion, cell growth assay) PMID:37787768
- mug143: mug143delta (deletion, cell growth assay) PMID:37787768
- mug146: mug146delta (deletion, cell growth assay) PMID:37787768
- mug15: mug15delta (deletion, cell growth assay) PMID:37787768
- mug151: mug151delta (deletion, cell growth assay) PMID:37787768
- mug153: mug153delta (deletion, cell growth assay) PMID:37787768
- mug161: mug161delta (deletion, cell growth assay) PMID:37787768
- mug163: mug163delta (deletion, cell growth assay) PMID:34984977
- mug168: mug168delta (deletion, cell growth assay) PMID:37787768
- mug182: mug182delta (deletion, cell growth assay) PMID:37787768
- mug184: mug184delta (deletion, cell growth assay) PMID:37787768
- mug20: mug20delta (deletion, cell growth assay) PMID:37787768
- mug24: mug24delta (deletion, cell growth assay) PMID:37787768
- mug33 (protein mug33): mug33delta (deletion, cell growth assay) PMID:37787768
- mug35: mug35delta (deletion, cell growth assay) PMID:37787768
- mug58: mug58delta (deletion, cell growth assay) PMID:37787768
- mug62: mug62delta (deletion, cell growth assay) PMID:37787768
- mug64: mug64delta (deletion, cell growth assay) PMID:37787768
- mug65: spo73delta (deletion, cell growth assay) PMID:37787768
- mug70: mug70delta (deletion, cell growth assay) PMID:37787768
- mug93: mug93delta (deletion, cell growth assay) PMID:37787768
- mug94: mug94delta (deletion, cell growth assay) PMID:37787768
- mzm1: mzm1delta (deletion, cell growth assay) PMID:37787768
- naa20: naa20delta (deletion, cell growth assay) PMID:37787768
- nab2: nab2delta (deletion, cell growth assay) PMID:37787768
- nas6: nas6delta (deletion, cell growth assay) PMID:37787768
- ncs1 (calcium-binding protein): ncs1delta (deletion, cell growth assay) PMID:37787768
- nde1 (NADH dehydrogenase): nde1delta (deletion, cell growth assay) PMID:37787768
- ndk1: ndk1delta (deletion, cell growth assay) PMID:37787768
- nep1: nep1delta (deletion, cell growth assay) PMID:37787768
- new14: new14delta (deletion, cell growth assay) PMID:37787768
- new15: new15delta (deletion, cell growth assay) PMID:37787768
- nfs1: nfs1delta (deletion, cell growth assay) PMID:37787768
- ngg1: ngg1delta (deletion, cell growth assay) PMID:37787768
- ngl1: ngl1delta (deletion, cell growth assay) PMID:37787768
- nhp6: nhp6delta (deletion, cell growth assay) PMID:37787768
- nht1: nht1delta (deletion, cell growth assay) PMID:37787768
- nic1: nic1delta (deletion, cell growth assay) PMID:37787768
- nmd5: nmd5delta (deletion, cell growth assay) PMID:37787768
- nop16: nop16delta (deletion, cell growth assay) PMID:37787768
- not3: not3delta (deletion, cell growth assay) PMID:37787768
- npg1: npg1delta (deletion, cell growth assay) PMID:37787768
- npp1: npp1delta (deletion, cell growth assay) PMID:37787768
- nse6: nse6delta (deletion, cell growth assay) PMID:37787768
- nst1: nst1delta (deletion, cell growth assay) PMID:37787768
- nth1: nth1delta (deletion, cell growth assay) PMID:37787768
- nto1: nto1delta (deletion, cell growth assay) PMID:37787768
- ntp1: ntp1delta (deletion, cell growth assay) PMID:37787768
- nts1: nts1delta (deletion, cell growth assay) PMID:37787768
- ntu1: ntu1delta (deletion, cell growth assay) PMID:37787768
- nud3: nud3delta (deletion, cell growth assay) PMID:37787768
- nup124: nup124delta (deletion, cell growth assay) PMID:37787768
- nup155: nup155delta (deletion, cell growth assay) PMID:37787768
- nup37: nup37delta (deletion, cell growth assay) PMID:37787768
- obr1: obr1delta (deletion, cell growth assay) PMID:37787768
- oca2: oca2delta (deletion, cell growth assay) PMID:37787768
- odr1: odr1delta (deletion, cell growth assay) PMID:37787768
- ofd2: ofd2delta (deletion, cell growth assay) PMID:37787768
- oga1: oga1delta (deletion, cell viability assay) PMID:34984977
- ogm4: ogm4delta (deletion, cell growth assay) PMID:37787768
- omh5: omh5delta (deletion, cell growth assay) PMID:37787768
- omt2: omt2delta (deletion, cell growth assay) PMID:37787768
- omt3: omt3+ (wild_type, Overexpression, cell growth assay) PMID:34984977
- opi10: opi10delta (deletion, cell growth assay) PMID:37787768
- opt3: opt3delta (deletion, cell growth assay) PMID:37787768
- opy1: opy1delta (deletion, cell growth assay) PMID:37787768
- ort1: ort1delta (deletion, cell growth assay) PMID:37787768
- osh2: osh2delta (deletion, cell growth assay) PMID:37787768
- osh41: osh41delta (deletion, cell growth assay) PMID:37787768
- otg1: otg1delta (deletion, cell growth assay) PMID:37787768
- otg3 (alpha-1,3-galactosyltransferase Otg3): otg3delta (deletion, cell growth assay) PMID:37787768
- oxa101: oxa101delta (deletion, cell growth assay) PMID:37787768
- oxs1: oxs1+ (wild_type, Overexpression, cell growth assay) PMID:27664222; oxs1delta (deletion, cell growth assay) PMID:37787768
- pab1: pab1delta (deletion, cell growth assay) PMID:37787768
- pac3: pac3delta (deletion, cell growth assay) PMID:37787768
- pac4: pac4delta (deletion, cell growth assay) PMID:37787768
- pan6: pan6delta (deletion, cell growth assay) PMID:37787768
- pap1: pap1delta (deletion, cell growth assay) PMID:37787768
- pas1: pas1delta (deletion, cell growth assay) PMID:37787768
- pas4: pas4delta (deletion, cell growth assay) PMID:37787768
- pat10: pat10delta (deletion, cell growth assay) PMID:37787768
- pby1: pby1delta (deletion, cell growth assay) PMID:37787768
- pca1: pca1delta (deletion, cell growth assay) PMID:37787768
- pcf1: pcf1delta (deletion, cell growth assay) PMID:37787768
- pcf3 (CAF assembly factor complex subunit B Pcf3): pcf3delta (deletion, cell growth assay) PMID:37787768
- pck1: pck1delta (deletion, cell growth assay) PMID:37787768
- pcr1: pcr1delta (deletion, cell growth assay) PMID:37787768
- pcs2: pcs2delta (deletion, cell growth assay) PMID:37787768
- pcs60: pcs60delta (deletion, cell growth assay) PMID:37787768
- pdc201: pdc201delta (deletion, cell growth assay) PMID:34984977; pdc201delta (deletion, cell growth assay) PMID:37787768
- pdc202: pdc202delta (deletion, cell growth assay) PMID:37787768
- pdi3: pdi3delta (deletion, cell growth assay) PMID:37787768
- pdi4: pdi4delta (deletion, cell growth assay) PMID:37787768
- pdr1: pdr1delta (deletion, cell growth assay) PMID:37787768
- pdt1: pdt1delta (deletion, cell growth assay) PMID:37787768
- pdx1: pdx1delta (deletion, cell growth assay) PMID:37787768
- pef1: pef1delta (deletion, cell growth assay) PMID:37787768
- pep7: pep7delta (deletion, cell growth assay) PMID:37787768
- pet3 (phosphoenolpyruvate transmembrane transporter Pet3): pet3delta (deletion, cell growth assay) PMID:37787768
- pet801: pet801delta (deletion, cell growth assay) PMID:37787768
- pex14: pex14delta (deletion, cell growth assay) PMID:37787768
- pex5 (peroxisomal targeting signal receptor Pex5): pex5delta (deletion, cell growth assay) PMID:37787768
- pex7: pex7delta (deletion, cell growth assay) PMID:37787768
- pex8: pex8delta (deletion, cell growth assay) PMID:37787768
- pfd1: pfd1delta (deletion, cell growth assay) PMID:37787768
- pfd2: pfd2delta (deletion, cell growth assay) PMID:37787768
- pfd6: pfd6delta (deletion, cell growth assay) PMID:37787768
- pfk1: pfk1delta (deletion, cell growth assay) PMID:37787768
- pfl3: pfl3delta (deletion, cell growth assay) PMID:37787768
- pfl7: pfl7delta (deletion, cell growth assay) PMID:37787768
- pgl1: pgl1delta (deletion, cell growth assay) PMID:37787768
- pgm2: pgm2delta (deletion, cell growth assay) PMID:37787768
- phb2: phb2delta (deletion, cell growth assay) PMID:37787768
- pho8: pho8delta (deletion, cell growth assay) PMID:37787768
- pho842 (inorganic phosphate transporter): pho842delta (deletion, cell growth assay) PMID:37787768
- pho843: pho843delta (deletion, cell growth assay) PMID:37787768
- php2: php2delta (deletion, cell growth assay) PMID:37787768
- php5: php5delta (deletion, cell viability assay) PMID:34984977
- pht1: pht1delta (deletion, cell growth assay) PMID:37787768
- pib2: pib2delta (deletion, cell viability assay) PMID:34984977; pib2delta (deletion, cell growth assay) PMID:37787768
- pit1: pit1delta (deletion, cell growth assay) PMID:37787768
- pka1: pka1delta (deletion, cell growth assay) PMID:37787768
- pkl1: pkl1delta (deletion, cell growth assay) PMID:37787768
- pma2: pma2delta (deletion, cell growth assay) PMID:37787768
- png3: png3delta (deletion, cell growth assay) PMID:37787768
- pnk1: pnk1delta (deletion, cell growth assay) PMID:37787768
- pnn1: pnn1delta (deletion, cell growth assay) PMID:37787768
- pnu1: pnu1delta (deletion, cell growth assay) PMID:37787768
- pof2: pof2delta (deletion, cell growth assay) PMID:37787768
- pof4: pof4delta (deletion, cell growth assay) PMID:37787768
- pom2 (DYRK family protein kinase Pom2): pom2delta (deletion, cell growth assay) PMID:37787768
- pom34: pom34delta (deletion, cell growth assay) PMID:37787768
- por1: por1delta (deletion, cell growth assay) PMID:37787768
- pos1: pos1delta (deletion, cell growth assay) PMID:37787768
- ppk14: ppk14delta (deletion, cell growth assay) PMID:37787768
- ppk18: ppk18delta (deletion, cell growth assay) PMID:37787768
- ppk24: ppk24delta (deletion, cell growth assay) PMID:37787768
- ppk27: ppk27delta (deletion, cell growth assay) PMID:37787768
- ppk30: ppk30delta (deletion, cell growth assay) PMID:37787768
- ppm1: ppm1delta (deletion, cell growth assay) PMID:37787768
- ppm2: ppm2delta (deletion, cell growth assay) PMID:37787768
- ppr2: ppr2delta (deletion, cell growth assay) PMID:37787768
- ppr5: ppr5delta (deletion, cell growth assay) PMID:37787768
- ppr6: ppr6delta (deletion, cell growth assay) PMID:37787768
- pqr1 (ubiquitin-protein ligase E3): pqr1delta (deletion, cell growth assay) PMID:37787768
- prp17: prp17delta (deletion, cell growth assay) PMID:37787768
- prt2: prt2delta (deletion, cell growth assay) PMID:37787768
- psd3: psd3delta (deletion, cell growth assay) PMID:37787768
- psi1 (DNAJ domain-containing protein Psi1): psi1delta (deletion, cell growth assay) PMID:37787768
- psk1 (serine/threonine protein kinase S6K family Psk1): psk1delta (deletion, cell growth assay) PMID:37787768
- psu2: psu2delta (deletion, cell growth assay) PMID:37787768
- ptf1: ptf1delta (deletion, cell growth assay) PMID:37787768
- pth2 (aminoacyl-tRNA hydrolase): pth2delta (deletion, cell growth assay) PMID:37787768
- ptr2: ptr2delta (deletion, cell growth assay) PMID:37787768
- pub2: pub2delta (deletion, cell growth assay) PMID:37787768
- puc1: puc1delta (deletion, cell growth assay) PMID:37787768
- pus2 (tRNA pseudouridine synthase Pus2): pus2delta (deletion, cell growth assay) PMID:37787768
- pus9: pus9delta (deletion, cell growth assay) PMID:37787768
- pvg1: pvg1delta (deletion, cell growth assay) PMID:37787768
- pvg2 (Golgi 4,6-pyruvylated galactose (PvGal) residue biosynthesis protein Pvg2): pvg2delta (deletion, cell growth assay) PMID:37787768
- pwi1: pwi1delta (deletion, cell growth assay) PMID:37787768
- pxl1: pxl1delta (deletion, cell growth assay) PMID:37787768
- pyp1: pyp1delta (deletion, cell growth assay) PMID:34984977; pyp1delta (deletion, cell growth assay) PMID:37787768
- pyp2: pyp2delta (deletion, cell growth assay) PMID:37787768
- pyp3: pyp3delta (deletion, cell growth assay) PMID:37787768
- qcr10: qcr10delta (deletion, cell growth assay) PMID:37787768
- rad24: rad24delta (deletion, cell growth assay) PMID:37787768
- rad26: rad26delta (deletion, cell growth assay) PMID:37787768
- rad3: rad3delta (deletion, cell growth assay) PMID:37787768
- rad54: rad54delta (deletion, cell growth assay) PMID:37787768
- rad8 (ATP-dependent chromatin remodeller/ubiquitin-protein ligase E3 Rad8): rad8delta (deletion, cell growth assay) PMID:37787768
- rad9: rad9delta (deletion, cell growth assay) PMID:37787768
- raf2 (CLRC ubiquitin ligase complex subunit Raf2): raf2delta (deletion, cell growth assay) PMID:37787768
- rbd1: rbd1delta (deletion, cell growth assay) PMID:37787768
- rbk1: rbk1delta (deletion, cell growth assay) PMID:37787768
- rcr1 (protein Rcr1): rcr1delta (deletion, cell growth assay) PMID:37787768
- rdl2: rdl2delta (deletion, cell growth assay) PMID:34984977; rdl2delta (deletion, cell growth assay) PMID:37787768
- rds1: rds1delta (deletion, cell growth assay) PMID:37787768
- reb1: reb1delta (deletion, cell growth assay) PMID:37787768
- rec10: rec10delta (deletion, cell growth assay) PMID:37787768
- rec25: rec25delta (deletion, cell growth assay) PMID:37787768
- rec8: rec8delta (deletion, cell growth assay) PMID:37787768
- reg1: reg1delta (deletion, cell growth assay) PMID:37787768
- rem1: rem1delta (deletion, cell growth assay) PMID:37787768
- rex4: rex4delta (deletion, cell growth assay) PMID:37787768
- rfp1: rfp1delta (deletion, cell growth assay) PMID:37787768
- rfp2 (SUMO-targeted ubiquitin-protein ligase subunit Rfp2): rfp2delta (deletion, cell growth assay) PMID:37787768
- rga2: rga2delta (deletion, cell growth assay) PMID:37787768
- rga9: rga9delta (deletion, cell growth assay) PMID:37787768
- rgf1: rgf1delta (deletion, cell growth assay) PMID:37787768
- rhp14: rhp14delta (deletion, cell growth assay) PMID:37787768
- rhp6: rhp6delta (deletion, cell growth assay) PMID:37787768
- rhs1: rhs1delta (deletion, cell growth assay) PMID:37787768
- ric1: ric1delta (deletion, cell growth assay) PMID:37787768
- rid1: rid1delta (deletion, cell growth assay) PMID:37787768
- rip1: rip1delta (deletion, cell growth assay) PMID:37787768
- rit1: rit1delta (deletion, cell growth assay) PMID:37787768
- rkr1: rkr1delta (deletion, cell growth assay) PMID:37787768
- rlc1: rlc1delta (deletion, cell growth assay) PMID:37787768
- rlp1: rlp1delta (deletion, cell growth assay) PMID:37787768
- rmr1: rmr1delta (deletion, cell growth assay) PMID:37787768
- rmt1: rmt1delta (deletion, cell growth assay) PMID:37787768
- rnf10 (ubiquitin-protein ligase E3): rnf10delta (deletion, cell growth assay) PMID:37787768
- rnh202: rnh202delta (deletion, cell growth assay) PMID:37787768
- rnh203: rnh203delta (deletion, cell growth assay) PMID:37787768
- rog1: rog1delta (deletion, cell growth assay) PMID:37787768
- rpa12: rpa12delta (deletion, cell growth assay) PMID:37787768
- rpa34: rpa34delta (deletion, cell growth assay) PMID:37787768
- rpl102: rpl102delta (deletion, cell growth assay) PMID:37787768
- rpl1602: rpl1602delta (deletion, cell growth assay) PMID:37787768
- rpl1603: rpl1603delta (deletion, cell growth assay) PMID:37787768
- rpl1702: rpl1702delta (deletion, cell growth assay) PMID:37787768
- rpl1801: rpl1801delta (deletion, cell growth assay) PMID:37787768
- rpl2002: rpl2002delta (deletion, cell growth assay) PMID:37787768
- rpl2402: rpl2402delta (deletion, cell growth assay) PMID:37787768
- rpl26: rpl26delta (deletion, cell growth assay) PMID:37787768
- rpl2802: rpl2802delta (deletion, cell growth assay) PMID:37787768
- rpl3002 (60S ribosomal protein eL30): rpl3002delta (deletion, cell growth assay) PMID:37787768
- rpl3202: rpl3202delta (deletion, cell growth assay) PMID:37787768
- rpl3402: rpl3402delta (deletion, cell growth assay) PMID:37787768
- rpl35A02: rpl35A02delta (deletion, cell growth assay) PMID:37787768
- rpl3602: rpl3602delta (deletion, cell growth assay) PMID:37787768
- rpl39 (60S ribosomal protein eL39 RPL39): rpl39delta (deletion, cell growth assay) PMID:37787768
- rpl4101: rpl4101delta (deletion, cell growth assay) PMID:37787768
- rpl4102: rpl4102delta (deletion, cell growth assay) PMID:37787768
- rpl4302 (60S ribosomal protein eL43): rpl4302delta (deletion, cell growth assay) PMID:37787768
- rpl44: rpl44delta (deletion, cell growth assay) PMID:37787768
- rpn10: rpn10delta (deletion, cell growth assay) PMID:37787768
- rpn1302: rpn1302delta (deletion, cell growth assay) PMID:37787768
- rpn502: rpn502delta (deletion, cell growth assay) PMID:37787768
- rpp201: rpp201delta (deletion, cell growth assay) PMID:37787768
- rps1001: rps1001delta (deletion, cell growth assay) PMID:37787768
- rps101: rps101delta (deletion, cell growth assay) PMID:37787768
- rps1101: rps1101delta (deletion, cell growth assay) PMID:37787768
- rps1102: rps1102delta (deletion, cell growth assay) PMID:37787768
- rps1201: rps1201delta (deletion, cell growth assay) PMID:37787768
- rps1202: rps1202delta (deletion, cell growth assay) PMID:37787768
- rps1502: rps1502delta (deletion, cell growth assay) PMID:37787768
- rps1801 (40S ribosomal protein uS13): rps1801delta (deletion, cell growth assay) PMID:37787768
- rps1902: rps1902delta (deletion, cell growth assay) PMID:37787768
- rps2402: rps2402delta (deletion, cell viability assay) PMID:34984977
- rps3001: rps3001delta (deletion, cell growth assay) PMID:37787768
- rps3002: rps3002delta (deletion, cell growth assay) PMID:37787768
- rps902: rps902delta (deletion, cell growth assay) PMID:37787768
- rpt6: rpt6delta (deletion, cell growth assay) PMID:37787768
- rqt2: rqt2delta (deletion, cell growth assay) PMID:37787768
- rrg9: rrg9delta (deletion, cell growth assay) PMID:37787768
- rrp1: rrp1delta (deletion, cell growth assay) PMID:37787768
- rrp16 (rRNA processing protein Rrp16): rrp16delta (deletion, cell growth assay) PMID:37787768
- rsc1: rsc1delta (deletion, cell growth assay) PMID:37787768
- rsn1: rsn1delta (deletion, cell growth assay) PMID:37787768
- rsv1: rsv1delta (deletion, cell growth assay) PMID:37787768
- rtf2: rtf2delta (deletion, cell growth assay) PMID:37787768
- sac12: sac12delta (deletion, cell growth assay) PMID:37787768
- san1 (RING finger protein): san1delta (deletion, cell growth assay) PMID:37787768
- sck1: sck1delta (deletion, cell viability assay) PMID:34984977; sck1delta (deletion, cell growth assay) PMID:37787768
- scn3: scn3delta (deletion, cell growth assay) PMID:37787768
- scs2: scs2delta (deletion, cell growth assay) PMID:37787768
- sdh1: sdh1delta (deletion, cell growth assay) PMID:37787768
- sdh2: sdh2delta (deletion, cell growth assay) PMID:37787768
- sdh6: sdh6delta (deletion, cell growth assay) PMID:37787768
- sdh8: sdh8delta (deletion, cell growth assay) PMID:37787768
- sds21: sds21delta (deletion, cell growth assay) PMID:37787768
- sds23: sds23delta (deletion, cell growth assay) PMID:37787768
- sea2: sea2delta (deletion, cell growth assay) PMID:37787768
- sea3 (SEA complex subunit Sea3): sea3delta (deletion, cell growth assay) PMID:37787768
- sea4: sea4delta (deletion, cell growth assay) PMID:37787768
- sec74: sec74delta (deletion, cell growth assay) PMID:37787768
- ser2: ser2delta (deletion, cell growth assay) PMID:37787768
- ser3: ser3delta (deletion, cell growth assay) PMID:37787768
- set10: set10delta (deletion, cell growth assay) PMID:37787768
- set5: set5delta (deletion, cell growth assay) PMID:37787768
- set7: set7delta (deletion, cell growth assay) PMID:37787768
- set9: set9delta (deletion, cell growth assay) PMID:34984977
- sey1: sey1delta (deletion, cell growth assay) PMID:37787768
- sft1: sft1delta (deletion, cell growth assay) PMID:37787768
- shd1: shd1delta (deletion, cell viability assay) PMID:34984977
- she9: she9delta (deletion, cell growth assay) PMID:37787768
- shg1: shg1delta (deletion, cell growth assay) PMID:37787768
- shy1 (cytochrome c oxidase assembly protein Shy1): shy1delta (deletion, cell growth assay) PMID:37787768
- sib2: sib2delta (deletion, cell growth assay) PMID:37787768
- sif2: sif2delta (deletion, cell growth assay) PMID:37787768
- sif3: sif3delta (deletion, cell growth assay) PMID:37787768
- sil1: sil1delta (deletion, cell growth assay) PMID:37787768
- sir1: sir1delta (deletion, cell growth assay) PMID:37787768
- skb5: skb5delta (deletion, cell growth assay) PMID:37787768
- ski2 (Ski complex RNA helicase Ski2): ski2delta (deletion, cell growth assay) PMID:37787768
- ski3 (Ski complex TPR repeat subunit Ski3): ski3delta (deletion, cell growth assay) PMID:37787768
- sla1 (La-motif domain-containing protein): sla1delta (deletion, cell growth assay) PMID:37787768
- sle1: sle1delta (deletion, cell growth assay) PMID:37787768
- slr1: slr1delta (deletion, cell growth assay) PMID:37787768
- slx1: slx1delta (deletion, cell growth assay) PMID:37787768
- snd1: snd1delta (deletion, cell growth assay) PMID:37787768
- snf30: snf30delta (deletion, cell growth assay) PMID:37787768
- snf5 (SWI/SNF complex subunit Snf5): snf5delta (deletion, cell growth assay) PMID:37787768
- snf59: snf59delta (deletion, cell growth assay) PMID:37787768
- snx41: snx41delta (deletion, cell growth assay) PMID:37787768
- sod1: sod1delta (deletion, cell growth assay) PMID:37787768
- sod2: sod2delta (deletion, cell growth assay) PMID:37787768
- spc19: spc19delta (deletion, cell growth assay) PMID:37787768
- spd1 (ribonucleotide reductase (RNR) inhibitor): spd1delta (deletion, cell growth assay) PMID:37787768
- spe1: spe1delta (deletion, cell growth assay) PMID:37787768
- spf31: spf31delta (deletion, cell growth assay) PMID:37787768
- spg4: spg4delta (deletion, cell growth assay) PMID:37787768
- spn1: spn1delta (deletion, cell growth assay) PMID:37787768
- spn3: spn3delta (deletion, cell growth assay) PMID:37787768
- spn5: spn5delta (deletion, cell growth assay) PMID:37787768
- spn7: spn7delta (deletion, cell growth assay) PMID:37787768
- spo12: spo12delta (deletion, cell growth assay) PMID:37787768
- spo2: spo2delta (deletion, cell growth assay) PMID:37787768
- spo3 (sporulation protein Spo3): spo3delta (deletion, cell growth assay) PMID:37787768
- spo9: spo9delta (deletion, cell growth assay) PMID:37787768
- SPOM_SPAC1039.04: SPAC1039.04delta (deletion, cell growth assay) PMID:37787768
- SPOM_SPAC1039.06: SPAC1039.06delta (deletion, cell growth assay) PMID:37787768
- SPOM_SPAC1093.07: SPAC1093.07delta (deletion, cell growth assay) PMID:37787768
- SPOM_SPAC10F6.17C: ptc5delta (deletion, cell growth assay) PMID:37787768
- SPOM_SPAC11D3.09: agm1delta (deletion, cell growth assay) PMID:37787768
- SPOM_SPAC11D3.14C: oxp2delta (deletion, cell growth assay) PMID:37787768
- SPOM_SPAC11D3.17: SPAC11D3.17delta (deletion, cell growth assay) PMID:37787768
- SPOM_SPAC11D3.18C: SPAC11D3.18cdelta (deletion, cell growth assay) PMID:37787768
- SPOM_SPAC11D3.19: SPAC11D3.19delta (deletion, cell growth assay) PMID:37787768
- SPOM_SPAC11E3.12: SPAC11E3.12delta (deletion, cell growth assay) PMID:37787768
- SPOM_SPAC11E3.14: SPAC11E3.14delta (deletion, cell growth assay) PMID:37787768
- SPOM_SPAC11H11.03C: SPAC11H11.03cdelta (deletion, cell growth assay) PMID:37787768
- SPOM_SPAC12B10.01C: hul6delta (deletion, cell growth assay) PMID:37787768
- SPOM_SPAC12G12.16C: SPAC12G12.16cdelta (deletion, cell growth assay) PMID:37787768
- SPOM_SPAC1399.06 (uncharacterized protein): SPAC1399.06delta (deletion, cell growth assay) PMID:37787768
- SPOM_SPAC15A10.06: nhx1delta (deletion, cell growth assay) PMID:37787768
- SPOM_SPAC15A10.07: SPAC15A10.07delta (deletion, cell growth assay) PMID:37787768
- SPOM_SPAC1687.08: SPAC1687.08delta (deletion, cell growth assay) PMID:37787768
- SPOM_SPAC1687.21: SPAC1687.21delta (deletion, cell growth assay) PMID:37787768
- SPOM_SPAC1687.23C: SPAC1687.23cdelta (deletion, cell growth assay) PMID:37787768
- SPOM_SPAC16E8.13 (ubiquitin-protein ligase E3): SPAC16E8.13delta (deletion, cell growth assay) PMID:37787768
- SPOM_SPAC16E8.18: SPAC16E8.18delta (deletion, cell growth assay) PMID:37787768
- SPOM_SPAC1705.02: SPAC1705.02delta (deletion, cell growth assay) PMID:37787768
- SPOM_SPAC1782.02C: SPAC1782.02cdelta (deletion, cell growth assay) PMID:37787768
- SPOM_SPAC1786.04: SPAC1786.04delta (deletion, cell growth assay) PMID:37787768
- SPOM_SPAC17A2.11: SPAC17A2.11delta (deletion, cell growth assay) PMID:37787768
- SPOM_SPAC17A5.05C: SPAC17A5.05cdelta (deletion, cell growth assay) PMID:37787768
- SPOM_SPAC17A5.19: SPAC17A5.19delta (deletion, cell growth assay) PMID:37787768
- SPOM_SPAC17G6.03: efn3delta (deletion, cell growth assay) PMID:37787768
- SPOM_SPAC1805.10: ccz1delta (deletion, cell growth assay) PMID:37787768
- SPOM_SPAC1805.14: SPAC1805.14delta (deletion, cell growth assay) PMID:37787768
- SPOM_SPAC186.02C: SPAC186.02cdelta (deletion, cell growth assay) PMID:37787768
- SPOM_SPAC186.08C: ldh1delta (deletion, cell growth assay) PMID:37787768
- SPOM_SPAC18B11.11: SPAC18B11.11delta (deletion, cell growth assay) PMID:37787768
- SPOM_SPAC18G6.13 (uncharacterized protein): eas1delta (deletion, cell growth assay) PMID:37787768
- SPOM_SPAC1952.06C: SPAC1952.06cdelta (deletion, cell growth assay) PMID:37787768
- SPOM_SPAC1952.10C: SPAC1952.10cdelta (deletion, cell growth assay) PMID:37787768
- SPOM_SPAC19B12.07C: SPAC19B12.07cdelta (deletion, cell growth assay) PMID:34984977; SPAC19B12.07cdelta (deletion, cell growth assay) PMID:37787768
- SPOM_SPAC19G12.09: SPAC19G12.09delta (deletion, cell growth assay) PMID:37787768
- SPOM_SPAC1B3.06C: SPAC1B3.06cdelta (deletion, cell growth assay) PMID:37787768
- SPOM_SPAC1F5.03C: SPAC1F5.03cdelta (deletion, cell growth assay) PMID:37787768
- SPOM_SPAC20G4.09 (uncharacterized protein): SPAC20G4.09delta (deletion, cell growth assay) PMID:37787768
- SPOM_SPAC212.04C: SPAC212.04cdelta (deletion, cell growth assay) PMID:37787768
- SPOM_SPAC222.13C: SPAC222.13cdelta (deletion, cell growth assay) PMID:37787768
- SPOM_SPAC222.17: SPAC222.17delta (deletion, cell growth assay) PMID:37787768
- SPOM_SPAC22A12.14C: SPAC22A12.14cdelta (deletion, cell growth assay) PMID:37787768
- SPOM_SPAC22F8.03C: SPAC22F8.03cdelta (deletion, cell growth assay) PMID:37787768
- SPOM_SPAC22H10.02: SPAC22H10.02delta (deletion, cell growth assay) PMID:37787768
- SPOM_SPAC22H10.08: SPAC22H10.08delta (deletion, cell growth assay) PMID:37787768
- SPOM_SPAC23C4.04C: SPAC23C4.04cdelta (deletion, cell growth assay) PMID:37787768
- SPOM_SPAC23C4.09C: SPAC23C4.09cdelta (deletion, cell growth assay) PMID:34984977; SPAC23C4.09cdelta (deletion, cell growth assay) PMID:37787768
- SPOM_SPAC23G3.05C: rax1delta (deletion, cell growth assay) PMID:37787768
- SPOM_SPAC23H3.11C: max1delta (deletion, cell growth assay) PMID:37787768
- SPOM_SPAC24H6.10C: aro4delta (deletion, cell growth assay) PMID:37787768
- SPOM_SPAC24H6.13: SPAC24H6.13delta (deletion, cell growth assay) PMID:37787768
- SPOM_SPAC25B8.08: SPAC25B8.08delta (deletion, cell growth assay) PMID:37787768
- SPOM_SPAC25B8.09: SPAC25B8.09delta (deletion, cell growth assay) PMID:37787768
- SPOM_SPAC25B8.10: SPAC25B8.10delta (deletion, cell growth assay) PMID:37787768
- SPOM_SPAC25B8.11: SPAC25B8.11delta (deletion, cell growth assay) PMID:37787768
- SPOM_SPAC25G10.01: SPAC25G10.01delta (deletion, cell growth assay) PMID:37787768
- SPOM_SPAC26H5.07C (seven transmembrane receptor protein): SPAC26H5.07cdelta (deletion, cell growth assay) PMID:37787768
